Organism: Canis lupus familiaris
Source: Gene Ontology annotations
Aspect: molecular function
Evidence codes: IEA electronic annotation

Genes annotated directly: enables, IEA (12):
CANT1, ENTPD1, ENTPD2, ENTPD3, ENTPD4, ENTPD5, ENTPD6, ENTPD7, ENTPD8, NUDT16, NUDT18, NUDT5

Further genes annotated to more specific terms (4):
PGP SLC25A42 NUDT15 GBP1

GO term: nucleoside diphosphate phosphatase activity
Catalysis of the reaction: a nucleoside diphosphate + H2O = a nucleoside monophosphate + phosphate.
Identifier: GO:0017110
Synonyms: nucleoside diphosphatase activity; nucleoside-diphosphatase activity
Parent terms: is a pyrophosphatase activity
Child terms with annotated genes: GDP phosphatase activity (9); CDP phosphatase activity (3); ADP phosphatase activity (4); 8-oxo-dGDP phosphatase activity (2); 8-oxo-GDP phosphatase activity (1); 8-hydroxy-dADP phosphatase activity (1); UDP phosphatase activity (8); IDP phosphatase activity (3)
